Organism: Homo sapiens
Source: Enrichr library Orphanet Augmented 2021
Set type: genes associated with a disease
Resource: http://www.orphadata.org/

Genes (101):
ABL1, ACTN4, AGRN, AKT1S1, ANKRD52, AP2A1, AP3D1, ARHGDIA, ATAD3A, BAG6, BAHD1, BOP1, CAPN15, CARM1, CENPB, CEP131, CLUH, DAZAP1, DCAF15, DHX37, DVL1, EEF2, EIF4G1, ERF, FASN,
FBXL19, FOXK2, HCFC1, HNRNPL, HNRNPUL1, HYOU1, INCENP, INTS1, IRF2BP1, KHSRP, KLC2, KLF16, LLGL1, LMNB2, LONP1, LRFN4, LSM14B, MAZ, MEX3D, MLLT1, MTA1, NACC1, NCLN, NELFB, NEURL4,
PCNX3, PELP1, PIK3R2, PLCB3, PRKCSH, PRPF19, PRR12, PRRC2A, PSMD3, PTPA, PTPN23, RABL6, RAVER1, RECQL4, REXO1, RPS6KA4, SAMD1, SCAF1, SCRIB, SENP3, SETD1A, SH3GL1, SLC4A2, SMARCD1, SNAPC4,
SPINDOC, TAOK2, TMEM201, TNPO2, TPRN, TRAF7, TRIM28, TTLL12, U2AF2, UBALD1, UBQLN4, UPF1, VARS1, WIZ, ZBTB12, ZC3H7B, ZNF282, ZNF512B, ZNF579, ZNF598, ZNF628, ZNF653, ZNF768, ZNF777, ZNF787,
ZNF865

Gene list: Severe neurodevelopmental disorder with feeding difficulties-stereotypic hand movement-bilateral cataract ORPHA:500545
